Neurogenic cells, Retina
Homo sapiens, singleCellBase

Papers: Using Transcriptomic Analysis to Assess Double-Strand Break Repair Activity: Towards Precise in Vivo Genome Editing
Tissue: Retina

Markers, PMID 32085662 (4):
ATOH7 OLIG2 NEUROG2 HES6
